Organism: Homo sapiens
Source: ChEA3 tissue library, liver
Content: genes co-expressed with the factor in samples of this tissue

Co-expressed genes (300):
AC018867.1, MTND2P13, RP11-5A11.2, MCFD2P1, CDRT15P5, RPL31P54, SCAND3P1, CTD-2272D18.2, RP11-505K9.3, RPSAP66, NACA2, RP1-138B7.6, RP11-288G3.3, CASP1P2, THAP12P2, OR10V3P, RPS18P6, FAHD2P1, USP9YP21, CLEC19A, RPL7AP14, RPL21P129, RPL5P35, RP11-144L1.8, SYNPR,
RP11-353H3.1, PAICSP6, RP11-116B19.2, SNRPCP4, TXNP6, MTCYBP32, AC131263.1, IGKV1OR9-2, AC003682.17, SLC22A14, TNFSF9, RP11-688H10.1, APOBEC1, SERPINB13, CCDC169-SOHLH2, MIA, AL513122.1, RNF6P1, GAPDHP25, RP11-345K20.2, RP11-690I21.1, GDPD2, RP11-576C12.1, RP11-69L16.5, TRIM6-TRIM34,
ABHD17C, SLCO6A1, OR4F13P, MEMO1P1, ARHGAP19-SLIT1, SPRR2F, GDF15, ANXA2P2, CA9, PTPRR, AC091492.2, RPL30P11, ZNF736P9Y, DBF4P1, AC073410.1, ERO1A, CXCL5, RP11-463C14.1, NELL1, RPS15AP7, MRPS18CP4, CD70, AC022182.2, RPL3P1, RP13-650G11.1,
AC006335.2, TRBV21-1, ALDOA, ISCA1P3, CLDND2, FTLP6, RP11-68E19.1, AC009133.23, TRGVA, RPL29P14, TRBV10-1, RP1-27O5.3, RPS29P20, XRCC6P3, RAET1K, ACTG1P3, RP11-123C21.2, FUT9, RPL31P57, STMN4, RP11-622A1.1, RP11-203L2.3, CLDN4, CROCCP4, RP11-697E2.6,
CD300LG, AK4P4, RP11-730A19.5, AC037459.4, RP11-466C23.5, MRPL58, CTD-2623N2.3, CTD-2349B8.1, RP11-776A13.2, CFAP53, IMPDH1P10, CLPS, OR52N4, CD320, NELL2, ZNF732, PABPC1P7, NMU, CCNJL, RP11-460N11.2, DNAAF6, EPCAM, SLIRP-OT1, RP11-175B9.3, NIPSNAP2,
NEK6, NT5CP1, CTD-2550O8.7, TRAJ22, FRG1GP, PRELID2, ZFP64, TCTN3, FAM162A, FAM204CP, RFPL4AP6, CTB-75G16.1, CRIPTO3, AL022345.10, ATP5PDP2, WDR45B, AC096582.9, ZNF98, CSTB, CTSE, CTAGE6, RBM4, HSPE1P25, GAPDHP70, PPIAP11,
SUB1P4, PRICKLE3, RP11-307L3.2, SPAG17, PCSK5, CTB-63M22.1, CNPY1, TNFRSF8, CTD-3105H18.16, RP11-710M11.1, QPCTL, FABP4, ADM5, UBC, DIABLO, HSPE1P10, KRTAP5-6, TEX46, LCN6, INSRR, SULT6B1, PSMC1P5, CTB-134H23.2, ZNF215, RPS4XP14,
RNF183, RP11-313J2.1, RPL13AP17, AK4P2, RP11-62H7.2, BMP7, AC159540.14, PRDX3P4, GAP43, DNAJB1P1, ZNF443, GPR12, BNIP3, ALX1, AC092566.1, AC004066.2, PLA2G2C, PLS1, RP9P, MAGEB10, GRHL3, MTATP6P26, DND1, AP005901.1, KYAT3,
GAPDH, TTLL9, POF1B, ELOCP29, PBDC1, FBXL2, RP11-108F13.2, CLDN18, MPST, RP11-101E5.7, CSTL1, RP11-172F4.2, ACTG1P21, RP11-290P14.2, AC007969.5, RBMXL2, RPS26P3, SYCE1L, RP11-29H23.7, KRTAP5-3, RP11-407N8.4, SYCE3, CDC42EP5, RPL18A, PROKR2,
PSPH, GLRX, AC083822.2, TAMM41, POPDC2, OR2B7P, NPM1P26, IFNGR2, GPR160, NKX2-5, SNRPCP14, PLAAT3, TRBV3-1, AC110615.1, NOP56P1, TMEM216, OVOL1, RP11-603J24.9, HHLA2, THAP1, STK32B, HIGD1C, CTU1, KB-1027C11.4, NPM1P37,
INSIG2, WASH4P, RP11-613M10.9, RERGL, SMPDL3B, AC010287.1, ARMCX7P, DCTN6, RP11-477G18.2, DRD5, AC079354.6, PSPHP1, IMPG2, CDPF1, VN1R84P, PGK1, CDH17, CTD-3018O17.5, RP11-219G17.6, RP11-159F24.2, RP11-152C15.1, LRRC66, ZNF454, AREG, HMGB3P24,
RP11-613M10.8, CTC-338M12.13, RP5-901A4.4, NAP1L6P, DYNC1I2P1, TRBV6-2, PPARG, RP11-467L13.4, RP11-203I16.7, AC005176.2, AIP, PCDHA9, RP11-517P14.7, AC002398.9, ZNF394, RP11-10D7.5, TTC9C, AC016549.1, FHIP1A, TPTE2P4, MTCO3P43, ACTG1P14, CEACAMP3, CTD-3074O7.11, RP11-467H10.1

Transcription factor: POU1F1 (POU class 1 homeobox 1)
